Organism: Homo sapiens
Source: Enrichr library DisGeNET
Set type: genes associated with a disease
Resource: https://www.disgenet.org

Genes (32):
- C12orf57 (chromosome 12 open reading frame 57)
- PEX1 (peroxisomal biogenesis factor 1)
- CSTB (cystatin B)
- FRMD4A (FERM domain containing 4A)
- SETD2 (SET domain containing 2, histone lysine methyltransferase)
- BRAF (B-Raf proto-oncogene, serine/threonine kinase)
- SUFU (SUFU negative regulator of hedgehog signaling)
- MED12 (mediator complex subunit 12)
- SMG9 (SMG9 nonsense mediated mRNA decay factor)
- APC2 (APC regulator of Wnt signaling pathway 2)
- RAB3GAP1 (RAB3 GTPase activating protein catalytic subunit 1)
- TCF4 (transcription factor 4)
- RAB23 (RAB23, member RAS oncogene family)
- KIF7 (kinesin family member 7)
- UPF3B (UPF3B regulator of nonsense mediated mRNA decay)
- SLC9A6 (solute carrier family 9 member A6)
- FGFR1 (fibroblast growth factor receptor 1)
- GLI3 (GLI family zinc finger 3)
- TMEM70 (transmembrane protein 70)
- CILK1 (ciliogenesis associated kinase 1)
- FLII (FLII actin remodeling protein)
- DEAF1 (DEAF1 transcription factor)
- SPG11 (SPG11 vesicle trafficking associated, spatacsin)
- NSD1 (nuclear receptor binding SET domain protein 1)
- TBC1D20 (TBC1 domain family member 20)
- IQSEC2 (IQ motif and Sec7 domain ArfGEF 2)
- RAI1 (retinoic acid induced 1)
- RAB3GAP2 (RAB3 GTPase activating non-catalytic protein subunit 2)
- LRP2 (LDL receptor related protein 2)
- ZBTB18 (zinc finger and BTB domain containing 18)
- ZDHHC9 (zDHHC palmitoyltransferase 9)
- RAB18 (RAB18, member RAS oncogene family)

Set: Aplasia/Hypoplasia of the corpus callosum
